Organism: Bos taurus
Source: Gene Ontology annotations
Aspect: biological process
Evidence codes: IEA electronic annotation

Genes annotated directly (2):
- ABCA2 (ATP binding cassette subfamily A member 2): involved in, IEA
- RECK (reversion inducing cysteine rich protein with kazal motifs): involved in, IEA

GO term: positive regulation of amyloid precursor protein biosynthetic process
Any process that activates or increases the frequency, rate or extent of the chemical reactions and pathways resulting in the formation of amyloid precursor protein (APP), the precursor of amyloid-beta.
Identifier: GO:0042986
Synonyms: positive regulation of amyloid precursor protein anabolism; positive regulation of amyloid precursor protein biosynthesis; positive regulation of amyloid precursor protein formation; positive regulation of amyloid precursor protein synthesis; positive regulation of APP biosynthesis; positive regulation of APP biosynthetic process
Parent terms: is a positive regulation of glycoprotein biosynthetic process; is a regulation of amyloid precursor protein biosynthetic process
Regulates: positively regulates amyloid precursor protein biosynthetic process
